Organism: Pseudomonas aeruginosa PAO1
Source: Gene Ontology annotations
Aspect: molecular function
Evidence codes: EXP inferred from experiment; IBA biological aspect of ancestor; IEA electronic annotation; IMP mutant phenotype

Genes annotated directly (2):
- PA1268: enables, EXP PMID:17849014; EXP PMID:20665524; EXP PMID:24980702; IMP PMID:27145750; 1 more
- PA1255 (trans-3-hydroxy-L-proline dehydratase): enables, IMP PMID:27145750; IBA; IEA

GO term: 4-hydroxyproline epimerase activity
Catalysis of the reaction: trans-4-hydroxy-L-proline = cis-4-hydroxy-D-proline.
Identifier: GO:0047580
Parent terms: is a amino-acid racemase activity
